GO term: transcription cis-regulatory region binding
Species: Rattus norvegicus
Database: Gene Ontology annotations
Description: Binding to a specific sequence of DNA that is part of a regulatory region that controls transcription of that section of the DNA. The transcribed region might be described as a gene, cistron, or operon.
Identifier: GO:0000976
Synonyms: transcription regulatory region sequence-specific DNA binding
Parent terms: is a transcription regulatory region nucleic acid binding; is a sequence-specific double-stranded DNA binding
Child terms with annotated genes: RNA polymerase II transcription regulatory region sequence-specific DNA binding (1065); cis-regulatory region sequence-specific DNA binding (933); RNA polymerase III transcription regulatory region sequence-specific DNA binding (7); mitochondrial promoter sequence-specific DNA binding (2); core promoter sequence-specific DNA binding (54); transcription termination site sequence-specific DNA binding (2); intronic transcription regulatory region sequence-specific DNA binding (14); RNA polymerase I transcription regulatory region sequence-specific DNA binding (9); purine-rich negative regulatory element binding (4)
Aspect: molecular function
Further genes annotated only to more specific terms: 903
Evidence codes: IBA biological aspect of ancestor; IDA direct assay; IEA electronic annotation; IMP mutant phenotype; ISO sequence orthology; ISS sequence or structural similarity

Genes annotated directly (26):
- Atf4 (activating transcription factor 4): contributes to, ISO | enables, IEA; ISO
- Atf5 (activating transcription factor 5): enables, IDA PMID:19531563; ISO
- Atmin (ATM interactor): enables, IEA; IBA; ISO
- Creb1 (cAMP responsive element binding protein 1): enables, IMP PMID:16382163; IDA PMID:21367864
- Creb3l1 (cAMP responsive element binding protein 3-like 1): enables, IDA (part of response to endoplasmic reticulum stress; has input Hspa5) PMID:15665855; ISO
- Ezh2 (enhancer of zeste 2 polycomb repressive complex 2 subunit): enables, IMP PMID:22821416
- Fosl2 (FOS like 2, AP-1 transcription factor subunit): enables, IDA PMID:21367864; ISO
- Gata4 (GATA binding protein 4): enables, IDA PMID:12606287; IEA; ISO
- Gata6 (GATA binding protein 6): enables, IDA PMID:12606287; ISO
- Irf1 (interferon regulatory factor 1): enables, IEA; ISS; ISO
- Jun (Jun proto-oncogene, AP-1 transcription factor subunit): enables, ISS; IEA; ISO; ISS PMID:22083952
- Jund (JunD proto-oncogene, AP-1 transcription factor subunit): enables, IDA (occurs in nucleus) PMID:10523647; IEA; ISO
- Klf4 (KLF transcription factor 4): enables, IDA PMID:19531492; IEA; ISO
- Msx1 (msh homeobox 1): contributes to, ISO | enables, ISO
- Nfatc3 (nuclear factor of activated T-cells 3): enables, IDA PMID:19538478; ISS; ISO
- Nfe2l2 (NFE2 like bZIP transcription factor 2): enables, IDA PMID:16314513; IEA; ISO
- Nfkb1 (nuclear factor kappa B subunit 1): enables, IDA PMID:14576180; IEA; ISO
- Nr1d1 (nuclear receptor subfamily 1, group D, member 1): enables, IDA PMID:8015547; IEA; ISO
- Nr1h3 (nuclear receptor subfamily 1, group H, member 3): contributes to, ISO | enables, ISO
- Pou2f1 (POU class 2 homeobox 1): enables, IDA PMID:12818430; IDA PMID:8632766
- Pparg (peroxisome proliferator-activated receptor gamma): enables, IDA PMID:19383491; ISO
- Rnf10 (ring finger protein 10): enables, IDA PMID:18941509
- Rxra (retinoid X receptor alpha): contributes to, ISO | enables, ISO
- Sox10 (SRY-box transcription factor 10): enables, IDA PMID:26525805; IEA; ISO
- Sox11 (SRY-box transcription factor 11): enables, IDA PMID:12637543; IEA; ISO
- Zfp148 (zinc finger protein 148): enables, IDA PMID:8943318; IEA

Genes annotated directly: enables, ISO (95):
- Ash2l (ASH2 like histone lysine methyltransferase complex subunit)
- Atf6 (activating transcription factor 6)
- Atoh7 (atonal bHLH transcription factor 7)
- Bcor (BCL6 co-repressor)
- Brca1 (BRCA1, DNA repair associated)
- Brd4 (bromodomain containing 4)
- Cbx3 (chromobox 3)
- Ccnt1 (cyclin T1)
- Cdk9 (cyclin-dependent kinase 9)
- Creb3l3 (cAMP responsive element binding protein 3-like 3)
- Ctcf (CCCTC-binding factor)
- Ddit3 (DNA-damage inducible transcript 3)
- Dux4 (double homeobox 4)
- Egr1 (early growth response 1)
- Erbb4 (erb-b2 receptor tyrosine kinase 4)
- Ets1 (ETS proto-oncogene 1, transcription factor)
- Etv5 (ETS variant transcription factor 5)
- Fezf2 (Fez family zinc finger 2)
- Foxa1 (forkhead box A1)
- Foxa2 (forkhead box A2)
- Foxa3 (forkhead box A3)
- Foxc1 (forkhead box C1)
- Foxc2 (forkhead box C2)
- Foxd3 (forkhead box D3)
- Foxj1 (forkhead box J1)
- Foxk2 (forkhead box K2)
- Foxm1 (forkhead box M1)
- Gabpa (GA binding protein transcription factor subunit alpha)
- Gabpb1 (GA binding protein transcription factor subunit beta 1)
- Gata3 (GATA binding protein 3)
- Gata5 (GATA binding protein 5)
- Gfi1 (growth factor independent 1 transcriptional repressor)
- Gli2 (GLI family zinc finger 2)
- Glis2 (GLIS family zinc finger 2)
- Hhex (hematopoietically expressed homeobox)
- Hinfp (histone H4 transcription factor)
- Hmgb1 (high mobility group box 1)
- Hmgb2 (high mobility group box 2)
- Hmgb2l1 (high mobility group box 2-like 1)
- Hmgb2l2 (high mobility group box 2 like 2)
- Hnf1b (HNF1 homeobox B)
- Hnf4a (hepatocyte nuclear factor 4, alpha)
- Hsf1 (heat shock transcription factor 1)
- Ikzf1 (IKAROS family zinc finger 1)
- Kcnh2 (potassium voltage-gated channel subfamily H member 2)
- Kdm5a (lysine demethylase 5A)
- Klf17 (KLF transcription factor 17)
- Lef1 (lymphoid enhancer binding factor 1)
- Lhx3 (LIM homeobox 3)
- Macroh2a2 (macroH2A.2 histone)
- Mrtfa (myocardin related transcription factor A)
- Mzf1 (myeloid zinc finger 1)
- Nanog (Nanog homeobox)
- Ncor1 (nuclear receptor co-repressor 1)
- Nkx2-1 (NK2 homeobox 1)
- Nkx3-1 (NK3 homeobox 1)
- Nr1h4 (nuclear receptor subfamily 1, group H, member 4)
- Ovol2 (ovo-like zinc finger 2)
- Pgr (progesterone receptor)
- Pitx2 (paired-like homeodomain 2)
- Pou2f2 (POU class 2 homeobox 2)
- Pou5f1 (POU class 5 homeobox 1)
- Rela (RELA proto-oncogene, NF-kB subunit)
- Runx1 (RUNX family transcription factor 1)
- Runx2 (RUNX family transcription factor 2)
- Rxrb (retinoid X receptor beta)
- Sfpq (splicing factor proline and glutamine rich)
- Sox13 (SRY-box transcription factor 13)
- Sox2 (SRY-box transcription factor 2)
- Sox6 (SRY-box transcription factor 6)
- Srebf1 (sterol regulatory element binding transcription factor 1)
- Srebf2 (sterol regulatory element binding transcription factor 2)
- Suv39h1 (SUV39H1 histone lysine methyltransferase)
- Suv39h2 (SUV39H2 histone lysine methyltransferase)
- Taf9 (TATA-box binding protein associated factor 9)
- Tal1 (TAL bHLH transcription factor 1, erythroid differentiation factor)
- Tbp (TATA box binding protein)
- Tcf20 (transcription factor 20)
- Tfe3 (transcription factor binding to IGHM enhancer 3)
- Thra (thyroid hormone receptor alpha)
- Xbp1 (X-box binding protein 1)
- Xrcc5 (X-ray repair cross complementing 5)
- Yy1 (YY1 transcription factor)
- Zbed4 (zinc finger, BED-type containing 4)
- Zbed6 (zinc finger, BED-type containing 6)
- Zbtb20 (zinc finger and BTB domain containing 20)
- Zbtb8a (zinc finger and BTB domain containing 8A)
- Zfhx3 (zinc finger homeobox 3)
- Zfp217 (zinc finger protein 217)
- Zfp263 (zinc finger protein 263)
- Zfp281 (zinc finger protein 281)
- Zfp568 (zinc finger protein 568)
- Zfp579 (zinc finger protein 579)
- Zfp746 (zinc finger protein 746)
- Zfp84 (zinc finger protein 84)

Genes annotated directly: enables, IBA (25):
- Ahrr (aryl-hydrocarbon receptor repressor)
- Ankrd23 (ankyrin repeat domain 23)
- Arid4b (AT-rich interaction domain 4B)
- Arid5a (AT-rich interaction domain 5A)
- Bahd1 (bromo adjacent homology domain containing 1)
- Foxn1 (forkhead box N1)
- LOC108348215 (zinc finger protein 420-like)
- Per3 (period circadian regulator 3)
- Vsx1 (visual system homeobox 1)
- Zfp111 (zinc finger protein 111)
- Zfp142 (zinc finger protein 142)
- Zfp26 (zinc finger protein 26)
- Zfp319 (zinc finger protein 319)
- Zfp39 (zinc finger protein 39)
- Zfp467 (zinc finger protein 467)
- Zfp574 (zinc finger protein 574)
- Zfp605 (zinc finger protein 605)
- Zfp658 (zinc finger protein 658)
- Zfp668 (zinc finger protein 668)
- Zfp672 (zinc finger protein 672)
- Zfp770 (zinc finger protein 770)
- Zfp788 (zinc finger protein 788)
- Zfp945 (zinc finger protein 945)
- Znf48 (zinc finger protein 48)
- Zup1 (zinc finger containing ubiquitin peptidase 1)

Genes annotated directly: enables, IEA; ISO (74):
- Ago1 (argonaute RISC component 1)
- Atf3 (activating transcription factor 3)
- Atf6b (activating transcription factor 6 beta)
- Brd7 (bromodomain containing 7)
- Cbx4 (chromobox 4)
- Cebpb (CCAAT/enhancer binding protein beta)
- Cebpd (CCAAT/enhancer binding protein delta)
- Chd3 (chromodomain helicase DNA binding protein 3)
- Ctcfl1 (CCCTC-binding factor like 1)
- Dhx36 (DEAH-box helicase 36)
- Dlx3 (distal-less homeobox 3)
- E2f1 (E2F transcription factor 1)
- Elk1 (ETS transcription factor ELK1)
- Fezf1 (Fez family zinc finger 1)
- Fli1 (Fli-1 proto-oncogene, ETS transcription factor)
- Fos (Fos proto-oncogene, AP-1 transcription factor subunit)
- Foxf1 (forkhead box F1)
- Foxi1 (forkhead box I1)
- Foxk1 (forkhead box K1)
- Foxo3 (forkhead box O3)
- Gata1 (GATA binding protein 1)
- Gli1 (GLI family zinc finger 1)
- Grhl1 (grainyhead-like transcription factor 1)
- Hdac1 (histone deacetylase 1)
- Hoxa13 (homeo box A13)
- Hoxc13 (homeobox C13)
- Isl1 (ISL LIM homeobox 1)
- Klf1 (KLF transcription factor 1)
- Klf11 (KLF transcription factor 11)
- Klf15 (KLF transcription factor 15)
- Kmt2d (lysine methyltransferase 2D)
- Macroh2a1 (macroH2A.1 histone)
- Mesp1 (mesoderm posterior bHLH transcription factor 1)
- Nfatc2 (nuclear factor of activated T-cells 2)
- Nr5a2 (nuclear receptor subfamily 5, group A, member 2)
- Pax2 (paired box 2)
- Pbx1 (PBX homeobox 1)
- Pias1 (protein inhibitor of activated STAT, 1)
- Prdm1 (PR/SET domain 1)
- Prdm16 (PR/SET domain 16)
- Prdm5 (PR/SET domain 5)
- Prox1 (prospero homeobox 1)
- Rad23b (RAD23 nucleotide excision repair protein B)
- Rara (retinoic acid receptor, alpha)
- Rbbp5 (RB binding protein 5, histone lysine methyltransferase complex subunit)
- Rfx3 (regulatory factor X3)
- Rfx6 (regulatory factor X, 6)
- Six1 (SIX homeobox 1)
- Smad3 (SMAD family member 3)
- Smad4 (SMAD family member 4)
- Smad6 (SMAD family member 6)
- Smarca2 (SWI/SNF related BAF chromatin remodeling complex subunit ATPase 2)
- Sox12 (SRY-box transcription factor 12)
- Sox17 (SRY-box transcription factor 17)
- Sox18 (SRY-box transcription factor 18)
- Sox4 (SRY-box transcription factor 4)
- Sox5 (SRY-box transcription factor 5)
- Sox7 (SRY-box transcription factor 7)
- Sox9 (SRY-box transcription factor 9)
- Sp1 (Sp1 transcription factor)
- Spi1 (Spi-1 proto-oncogene)
- Taf7 (TATA-box binding protein associated factor 7)
- Tbx21 (T-box transcription factor 21)
- Tcf7 (transcription factor 7)
- Tcf7l2 (transcription factor 7 like 2)
- Tfap4 (transcription factor AP-4)
- Tfeb (transcription factor EB)
- Tnf (tumor necrosis factor)
- Tp53 (tumor protein p53)
- Tp73 (tumor protein p73)
- Xrcc6 (X-ray repair cross complementing 6)
- Zbtb14 (zinc finger and BTB domain containing 14)
- Zbtb46 (zinc finger and BTB domain containing 46)
- Zbtb48 (zinc finger and BTB domain containing 48)

Genes annotated directly: enables, IEA (16):
Cebpa, Ciart, Fn3krp, Irf2, Irf3, Irf4, Irf5, Irf6, Irf7, Irf8, Irf9, Pax5, Sox8, Tfcp2, Tfcp2l1, Tp63

Genes annotated directly: enables, ISS; ISO (21):
- Pax6 (paired box 6)
- Hnrnpl (heterogeneous nuclear ribonucleoprotein L)
- Dlx5 (distal-less homeobox 5)
- Cry2 (cryptochrome circadian regulator 2)
- Mef2c (myocyte enhancer factor 2C)
- Prdm9 (PR/SET domain 9)
- Tfap2a (transcription factor AP-2 alpha)
- Egr2 (early growth response 2)
- Nkx2-5 (NK2 homeobox 5)
- Dlx2 (distal-less homeobox 2)
- Msx2 (msh homeobox 2)
- Ar (androgen receptor)
- Nfatc4 (nuclear factor of activated T-cells 4)
- Carm1 (coactivator-associated arginine methyltransferase 1)
- Creb3l2 (cAMP responsive element binding protein 3-like 2)
- Mterf3 (mitochondrial transcription termination factor 3)
- Fblim1 (filamin binding LIM protein 1)
- Cdx1 (caudal type homeo box 1)
- Wt1 (WT1 transcription factor)
- Bmal1 (basic helix-loop-helix ARNT like 1)
- Yap1 (Yes1 associated transcriptional regulator)

Genes annotated directly: enables, IBA; IEA; ISO (6):
Tbl1xr1, Zfp513, Foxh1, Tbl1x, Taf2, Gabpb2

Genes annotated directly: enables, IBA; ISO (4):
Ahr Arid5b Men1 Per1

Genes annotated directly: enables, ISS; IEA; ISO (7):
Cdk5rap2 Stat3 Zfp639 Hmga2 Zfp174 Hnf1a Pax8

Genes annotated directly: contributes to, ISO (4):
- Nfyb (nuclear transcription factor Y subunit beta)
- Hdac4 (histone deacetylase 4)
- Tcf3 (transcription factor 3)
- Nfya (nuclear transcription factor Y subunit alpha)

Genes annotated directly: contributes to, IEA; ISO (5):
Hand1 Hand2 Hdac5 Nfyc Tcf12

Genes annotated directly: enables, ISS; IBA; ISO (4):
- Basp1 (brain abundant, membrane attached signal protein 1)
- Per2 (period circadian regulator 2)
- Rest (RE1-silencing transcription factor)
- Zfp335 (zinc finger protein 335)

Shown not to apply (1):
- Gmnn (geminin, DNA replication inhibitor): enables, ISO
